GO term: cytosolic ribosome assembly
Species: Candida albicans SC5314
Database: Gene Ontology annotations
Description: The aggregation, arrangement and bonding together of the large and small ribosomal subunits into a functional cytosolic ribosome. Distinct stages of this process take place first in the nucleolus, then in the nucleus and finally in the cytosol.
Identifier: GO:0042256
Synonyms: mature ribosome assembly
Parent terms: is a ribosome assembly
Child terms with annotated genes: cytosolic small ribosomal subunit assembly (1)
Aspect: biological process
Evidence codes: IBA biological aspect of ancestor; IEA electronic annotation

Genes annotated directly (2):
- RIA1 (GTPase): involved in, IBA
- CAALFM_CR07080WA (translation initiation factor 6): acts upstream of or within, IEA

Further genes annotated to more specific terms (1):
CAALFM_C502070CA
